Organism: Homo sapiens
Source: Enrichr library Reactome 2022
Set type: genes taking part in a curated pathway
Resource: https://reactome.org/download-data

Genes (119):
ANAPC7, SKP1, PSMB8, PSME4, SLC25A15, MCM3, PCNA, PSMB6, DNA2, POLD1, RPS27A, CCNE1, MCM8, PSMD10, PSMC2, UBB, CDC27, PSMD4, PSMD5, CCNA1, FZR1, CCNA2, MCM4, PSMB2, RFC5,
CDC45, MCM6, PSMA7, PSMB7, UBA52, PSMA1, PSME3, PSMA5, UBE2E1, PSMD2, PSMC6, ANAPC1, GINS4, PSMC1, CDT1, POLD4, GINS1, PSMF1, POLD3, LRIG1, PSMD14, PSMA8, PRIM2, CDC26, POLE2,
PSMD11, FEN1, PSMD12, PSMB11, GMNN, RFC4, SEM1, PSMB1, RFC3, CDC23, SLC19A1, PSMC3, PSMC4, POLD2, POLA1, ORC6, POLE, PSMD6, POLR1A, MCM7, PRIM1, ANAPC2, PSME1, POLR1B, PSMB4,
UBE2S, ORC4, PSMB5, PSMB9, POLE4, CCNE2, ORC3, GINS2, PSMA4, RPA3, ANAPC4, PSMD7, UBC, PSMD13, CDC16, CUL1, PSMA3, UBE2D1, PSMD8, POLA2, PSMA2, PSMA6, CDC6, PSMD9, PSMB3,
PSMC5, ANAPC5, ANAPC10, ORC5, GINS3, CDK2, SLC25A2, PSMB10, POLE3, RBX1, UBE2C, ANAPC16, MCM5, PSME2, ANAPC11, PSMD3, ANAPC15, RFC2, SKP2

Gene list: Synthesis Of DNA R-HSA-69239
